Organism: Homo sapiens
Source: miEAA, GO Annotations indirect mature

microRNAs (9):
- hsa-miR-103a-3p
- hsa-miR-128-1-5p
- hsa-miR-128-3p
- hsa-miR-132-3p
- hsa-miR-15a-5p
- hsa-miR-16-5p
- hsa-miR-181a-5p
- hsa-miR-491-5p
- hsa-miR-9-5p

microRNA set: canonical Wnt signaling pathway involved in cardiac muscle cell fate commitment (GO:0061317)
